Organism: Homo sapiens
Source: Enrichr library ARCHS4 TFs Coexp
Set type: genes whose expression correlates most with the named gene across public RNA-seq samples
Resource: http://amp.pharm.mssm.edu/archs4

Genes (299):
AC004953.1, ACAP3, ACLY, ADAM11, ADAMTS7, ADCY1, ADD2, AFAP1, AGAP3, AL034550.1, ANK2, ANKRD62P1, AP2A2, AP3M1, APBA2, APC2, ARID3A, ARID3B, ASIC1, ATP1A3, ATP2B3, AUTS2, B4GALNT4, BAIAP2, BASP1,
BCL7A, BCR, BICD1, BRSK1, BRSK2, BTBD17, C14orf132, CABP7, CACNA1B, CACNA1H, CACNG5, CAMKV, CARMIL3, CBARP, CBFA2T2, CBFA2T3, CCER2, CCNJL, CDH22, CDH24, CDKN1C, CECR2, CELF3, CELSR2, CELSR3,
CFAP298, CH17-164J11.1, CHAT, CHD4, CHD7, CHRNA1, CHRNA3, CHRNA4, CHRNB4, CHST1, CHST8, CIB2, CILP2, CKB, CNIH2, CPLX1, CPNE9, CRACD, CRMP1, CRYBG3, CTD-3066C23.1, CTXN1, DBN1, DISP3, DLL3,
DMRTA1, DMRTA2, DOCK6, DPYSL4, DRAXIN, DRD2, DRGX, DYNC1H1, DYNLT4, E2F1, EBF3, EFNA2, EFS, ELAVL3, ELAVL4, ELFN1, EPB41L3, EPB41L4A, EPHB2, EYA2, FADS2, FAM110A, FAM171A1, FAM171A2, FAM78B,
FBRSL1, FIGNL2, FLNC, FNDC5, FSCN1, GAA, GABRB3, GFRA1, GFY, GPC2, GPR142, GPR153, GPRIN1, GPRIN3, GRIK5, GRM2, GRM4, GSE1, HDAC5, HECW2, HES6, HRH3, HS3ST6, HS6ST1, IFFO2,
IGDCC3, IGF2BP1, IGFBPL1, IGSF9B, INA, INSM1, ISLR2, KALRN, KCNQ2, KDM4B, KIF19, KIF5C, KIRREL2, KLC1, KLHL25, KSR1, L1CAM, LAMA5, LHX5, LINGO1, LRFN1, LSS, LZTS1, MAP1A, MAP4K4,
MAP6, MARCKSL1, MDGA1, MDK, MIB1, MICAL1, MIDN, MIIP, MMP23B, MPRIP, MTCL2, MTCL3, MYCL, MYO18A, MYT1, NACAD, NANOS1, NAPA, NCKAP5L, NCOR2, NCS1, NECAB3, NEFM, NEO1, NES,
NEUROD4, NEUROG3, NHLH1, NHLH2, NKAIN1, NKAIN4, NPR2, NT5DC2, NTRK1, NUMBL, NXN, NYNRIN, OLIG3, ONECUT2, PALD1, PALM, PCBP4, PCDHB5, PCDHB6, PDE4C, PDLIM4, PGBD5, PHC2, PHF21B, PIP5K1C,
PKD1, PKDCC, PLCH2, PLD3, PLPPR3, PLXNA1, PLXNA3, PPFIA4, PPP1R14A, PPP1R17, PRDM14, PRKCG, PRMT8, PRPH, PRRC2B, PTDSS2, PTH2, PTMS, PTPRS, PTPRU, RAB11FIP4, RAB26, RALGDS, RAPGEF5, RASGEF1C,
RCOR2, RHBDL3, RIMS4, RND2, ROBO1, RP11-321A17.3, RP4-614C10.1, RPRML, RTN4RL1, RTN4RL2, RUSC1, SDK1, SEMA6B, SEPTIN11, SEZ6L2, SHC2, SHD, SHF, SHOX2, SIPA1L2, SLC25A29, SLC25A41, SLC36A1, SLC44A3, SLC8A2,
SMARCA4, SORCS2, SPATC1L, SPSB4, SPTBN2, SPTBN4, SREBF2, SRRM4, SSBP3, SSTR2, STBD1, STMN3, SUSD2, SYT7, TACC2, TBC1D16, TCF15, TCF3, TCP10L, TEAD2, TENM3, THBS3, TLCD3B, TLE1, TLX3,
TMEM120B, TMEM121B, TMEM132A, TMEM132E, TMEM169, TMEM198, TP53I11, TRAK1, TRIM62, TSPAN18, TSPAN9, TTYH2, TUBB3, UNCX, UTS2R, VAV2, WFIKKN1, WNK2, ZBTB46, ZDHHC22, ZFTA, ZNF219, ZNF423, ZNF516

Gene list: NEUROG1 human tf ARCHS4 coexpression
